Gene list: DG(24:0/0:0/16:1n7)
Species: Homo sapiens
Database: Harmonizome dataset HMDB Metabolites of Enzymes
Link: http://www.hmdb.ca/metabolites/HMDB56113
Set type: metabolite
Association: protein-metabolite associations by manual literature curation
Measurement: association by literature curation

Genes (108):
AGK, AKAP13, ARAF, ARHGAP29, ARHGAP45, ARHGEF2, ARHGEF28, AWAT1, AWAT2, BRAF, CDC42BPA, CDC42BPB, CDC42BPG, CDIPT, CDS1, CDS2, CEL, CHPT1, CIT, DAGLA, DAGLB, DEF8, DGAT1, DGAT2, DGAT2L6,
DGKA, DGKB, DGKD, DGKE, DGKG, DGKH, DGKI, DGKK, DGKQ, GAL3ST1, GMIP, KSR1, KSR2, LIPC, LIPE, LIPF, LIPG, LPL, MOGAT1, MOGAT2, MOGAT3, MYO9B, PCYT1A, PGS1, PITPNM1,
PLCB1, PLCB2, PLCB3, PLCB4, PLCD1, PLCD3, PLCD4, PLCE1, PLCG1, PLCG2, PLCH1, PLCH2, PLCZ1, PLEKHM1, PLEKHM3, PLPP1, PLPP2, PLPP3, PNLIP, PNLIPRP1, PNLIPRP2, PNLIPRP3, PNPLA2, PNPLA3, PNPLA4,
PRKCA, PRKCB, PRKCD, PRKCE, PRKCG, PRKCH, PRKCI, PRKCQ, PRKCZ, PRKD1, PRKD2, PRKD3, RAF1, RAPGEF2, RASGRP1, RASGRP2, RASGRP4, RASSF1, ROCK1, ROCK2, SGMS1, SGMS2, SLC27A1, STAC3, TNS2,
TRPC3, TRPC6, TRPC7, UNC13A, UNC13B, UNC13C, VAV2, VAV3
